Gene set: zymogen activation (GO:0031638)
Species: Drosophila melanogaster
Database: FlyEnrichr library GO Biological Process GeneRIF Predicted zscore
Set type: genes predicted for the term from their co-expression with genes already linked to it

Genes (16):
- Nup154 (Nucleoporin 154kD)
- SMC1 (Structural maintenance of chromosomes 1)
- dos (daughter of sevenless)
- Klp61F (Kinesin-like protein at 61F)
- emb (embargoed)
- Vang (Van Gogh)
- Sec6 (Secretory 6)
- Hem (HEM-protein)
- mst (misato)
- Cyfip (Cytoplasmic FMR1 interacting protein)
- Ge-1 (Ge-1)
- pav (pavarotti)
- Sym (Symplekin)
- Cul4 (Cullin 4)
- pds5 (precocious dissociation of sisters 5)
- AlaRS (Alanyl-tRNA synthetase)
